Organism: Homo sapiens
Source: ChEA3 tissue library, ovary
Content: genes co-expressed with the factor in samples of this tissue

Co-expressed genes (300):
RP11-5P18.11, MRPS16P3, DKKL1P1, FGFR3P1, RP11-779O18.4, RP11-528A4.3, CTB-186H2.2, LLNLF-191E4.2, VN1R65P, RP11-636N17.1, FBP2P1, NKX1-1, RNF10P1, AC005777.3, RP11-345P4.11, RP11-153F5.2, RP11-52B19.8, RP11-435O11.5, RP4-800O15.3, IGFL1P2, RP4-560B9.5, RP11-140C18.2, RP1-57E3.1, KRTAP12-1, AC114814.2,
OR5M14P, SNRPGP19, HSPE1P24, RP11-227H4.1, RP11-5P18.3, RPS7P2, TEX28P1, TEX28P2, KRTAP12-3, RP3-419C19.2, HCG19P, RP1-37N7.7, RP11-351N4.4, FGFR1OP2P1, UBE2V1P4, RP11-294J22.5, RPS27P5, RP11-158I3.1, ABC12-47043100G14.2, GU182351.11, RP11-326A19.2, AL591704.9, CTB-83J4.3, RP11-95P2.4, RP4-743O11.1,
COX6CP18, RP11-434D2.8, RPS27P1, RP11-113D6.3, UBE2V1P8, AC009892.2, RP4-680D5.4, RP11-62L10.1, XXBAC-BPG299F13.15, RP11-419M24.2, RP11-235G24.2, KRTAP3-4P, DUTP5, AP006294.2, AC140725.8, RP1-172B20.6, KRT43P, RP11-993B23.1, PIGPP4, RP11-375D13.1, IGLV3-2, RP11-451H23.2, PIGPP3, RP11-8L8.1, RP11-348M3.6,
CST12P, AP006288.1, RP11-111G20.3, BOLA3P1, RP11-758I14.2, RP11-710N8.3, SNAPC5P1, RP11-275O4.4, IMMP1LP2, AC010153.3, DEFA11P, RP11-559N14.6, RP13-461N9.2, RP3-419C19.3, PIGQP1, AC090955.5, RP11-336A10.7, OR2AM1P, HSPE1P23, RP11-75N20.2, HMGN1P32, POLR3KP1, NDUFA5P8, AP000358.5, RP11-561C5.7,
RP11-499P1.1, CYP4F36P, CRIP1P4, MRPL57P1, IFNWP18, RP11-456A14.1, RP11-656A10.1, RP11-23B7.4, CTB-60E11.12, FTLP19, CIR1P3, OR5B15P, RP11-480G7.3, COX6CP4, RP11-402P6.2, RP1-8B22.2, SEPTIN14P17, RP11-19P22.3, SMCO4P1, RP5-891H21.1, IGLVI-68, IFNWP15, AC008746.9, NIP7P1, KB-1125A3.14,
RP11-408E5.6, IGLVIV-53, AF238380.8, CTD-2564P9.3, AC010492.4, RP11-278L15.4, AE000659.41, RP11-215I16.1, OR1E3, BOD1P2, RP11-515C16.7, Z98941.1, MTCO1P20, SFTPA3P, RP1-21P18.1, RP11-401F2.2, Z84721.4, RP4-620E11.5, RP1-32I10.11, RP11-31A23.1, AL591704.7, IFNA11P, PRELID3BP2, SNRPEP8, RP6-29D12.2,
IGHVII-1-1, RP11-346K17.3, RP11-461O14.3, IFNA12P, CYCSP30, IGHD2-2, BPY2, BPY2B, BPY2C, AC138472.4, RAC1P8, OR2A41P, IFNA22P, IGHD3OR15-3A, IGHD3OR15-3B, RP11-56L13.6, RP11-407N17.2, RP11-453N3.7, RP11-536C10.15, RP11-368E13.1, CRIP1P1, RP11-626K17.2, RP11-402P6.6, RP11-121C1.1, KRTAP9-11P,
GTF2F2P2, RP1-118J21.24, RP11-463M14.1, IGHJ1P, IGHD3-9, KRTAP8-3P, RP11-651H2.1, RP11-265D19.8, ZDHHC20P2, UBE2V1P10, IGKV2-19, IGHV3-50, RP11-143N13.3, IGHVIII-25-1, RP11-168J5.2, RP11-529J17.5, RP11-80F22.16, IGHD2-8, RP11-197P3.1, AC132479.4, RP11-790I12.4, RP11-281H11.2, AC087499.8, OR10AK1P, RP11-960H2.1,
RP11-536P16.8, RP3-455E7.1, DEFB133, IGLVI-42, RP11-726G23.3, RP11-468N14.8, GU182352.4, RP11-448N11.3, RP11-385N17.3, TRMT112P5, LL22NC03-23C6.15, RPL34P29, RP11-175M2.1, IGHV8-51-1, RP5-1125M8.3, RP11-586K12.7, RP11-162I7.2, OR4R1P, CYP3A54P, AC005626.3, RPL22P5, AC114755.2, REREP2Y, AC096649.1, RP1-66C13.1,
RP11-790I12.3, RP11-443C10.3, RP11-479A21.1, RP11-5K16.3, CU104787.1, H2ACP1, IGLVVII-41-1, LCE3B, RP5-1014O16.10, IGKV3OR2-5, IGHD2OR15-2A, IGHD2OR15-2B, RP11-686N4.1, RP11-390C19.1, RP11-295P22.3, RBMY1J, RP4-668E10.3, RP11-453D21.1, IGHVIII-67-4, RP11-429G17.2, RP11-790L1.3, RP11-802H3.1, CH17-184J24.5, AC006328.9, RP11-408E5.8,
CTD-3073N11.7, RP11-42I10.3, RP4-668E10.2, RP11-467N20.11, RP11-745K9.2, TRBJ2-6, RP11-677O4.5, AP000351.1, RP11-726G23.6, RP11-359P14.3, LL22NC03-84E4.11, AC010518.3, RBMY1F, RP11-468N14.3, RP11-1109M24.12, CTD-2533K21.1, RP5-1193P9.2, RP13-34L8.8, AC097463.2, RPS28P1, NMTRS-TGA3-1, RPS29P25, GOLGA6L16P, CH17-184J24.3, CH17-184J24.4,
CH17-220P3.1, CH17-220P3.2, CH17-220P3.3, YWHAEP2, IGLV3-6, RP5-1077B9.5, REREP1Y, AC137675.1, RP11-1437A8.2, RP6-166C19.12, RP6-166C19.13, RP6-166C19.15, RP6-166C19.19, RP6-166C19.21, IGHVIII-5-1, RP6-166C19.22, KRT19P6, GS1-309P15.3, AC087651.1, XXBAC-BCX105G6.11, RBMY2WP, IGHVIII-67-2, RP6-166C19.17, RP6-166C19.20, CTD-2616J11.15

Transcription factor: MSGN1 (mesogenin 1)
